MKNK2 (MAPK interacting serine/threonine kinase 2)
Homo sapiens, KEA3, Cheng.PPI library

Content: binding partners compiled by Cheng and colleagues

Interacting proteins (7):
EIF4E, ESR2, ESR1, RPL7A, MAPK14, MAPK8, MAPK1
